Organism: Mus musculus
Source: miEAA, NPInter precursor

microRNAs (1):
- mmu-mir-302a

microRNA set: NONMMUG030468
